lipid tube
Mus musculus, Gene Ontology annotations

A macromolecular complex that contains a tube of lipid surrounded by a protein coat.

Identifier: GO:0060987
Parent terms: is a protein-lipid complex
Aspect: cellular component
Evidence codes: ISO sequence orthology; ISS sequence or structural similarity

Genes annotated directly (1):
- Bin1 (bridging integrator 1): part of, ISS; ISO
